Organism: Candidozyma auris
Source: Gene Ontology annotations
Aspect: biological process
Evidence codes: IEA electronic annotation

Genes annotated directly (1):
- B9J08_001075: acts upstream of or within, IEA

GO term: spatial regulation of meiotic DNA double-strand break formation involved in reciprocal meiotic recombination
Any process that modulates the distribution of sites along the chromosome where meiotic DNA double-strand break formation takes place as part of reciprocal meiotic recombination.
Identifier: GO:0062209
Synonyms: regulation of spatial distribution of meiotic DNA double-strand break formation involved in reciprocal meiotic recombination; regulation of spatial distribution of meiotic DSB formation involved in reciprocal meiotic recombination
Parent terms: is a regulation of meiotic DNA double-strand break formation involved in reciprocal meiotic recombination
